Decreased Eye Pigmentation MP:0005172
Mus musculus, Enrichr library MGI Mammalian Phenotype Level 4 2024

Set type: genes associated with a phenotype
Resource: http://www.informatics.jax.org/

Genes (17):
Vsx2 Ap3d1 Sema4a Bloc1s6 Tpcn2 Rab38 Nf1 Slc45a2 Mitf Gas1 Oca2 Pax6 Tyrp1 Prkcq Dtnbp1 Lyst Tyr
